# regulation of spontaneous synaptic transmission

Organism: Rattus norvegicus
Source: Gene Ontology annotations
Aspect: biological process
Evidence codes: IEA electronic annotation; IMP mutant phenotype; ISO sequence orthology

Any process that modulates the frequency, rate or extent of spontaneous synaptic transmission.

Genes annotated directly (4):
- Itgb1 (integrin subunit beta 1): acts upstream of or within negative effect, ISO
- Slc12a2 (solute carrier family 12 member 2): acts upstream of or within, IMP (occurs in pyramidal layer of CA1; occurs in hippocampal pyramidal neuron; happens during neonate stage; occurs in pyramidal layer of CA3; occurs in hippocampal pyramidal neuron) PMID:16227993; ISO
- App (amyloid beta precursor protein): involved in, IEA; ISO
- Ager (advanced glycosylation end product-specific receptor): involved in, ISO

Further genes annotated to more specific terms (3):
- Stx1b (syntaxin 1B)
- Prkn (parkin RBR E3 ubiquitin protein ligase)
- Ppp1r9a (protein phosphatase 1, regulatory subunit 9A)

Identifier: GO:0150003
Parent terms: is a modulation of chemical synaptic transmission
Regulates: regulates spontaneous synaptic transmission
Child terms with annotated genes: regulation of spontaneous neurotransmitter secretion (3)
